Hbs-rst cell adhesion complex (HR-CAM)
Drosophila melanogaster, FlyBase gene groups

Identifier: FBgg0001978
Parent terms: subgroup of Irm adhesion complexes (IRM-CAM)

Members (2):
- hbs (hibris)
- rst (roughest)
